Organism: Homo sapiens
Source: ChEA3 tissue library, urinary
Content: genes co-expressed with the factor in samples of this tissue

Co-expressed genes (300):
FEM1C, B3GNT5, FEM1B, SERPINB5, GNA13, MAPK6, COL17A1, CCL20, FBXO30, HECA, PANX1, DKK1, MEX3C, RIOK3, SLC38A2, TPBG, HTR7, COL4A6, ZBED4, SEC14L2, BNIP2, ABHD17B, ZBTB34, N4BP1, PPTC7,
HIVEP2, BMP2, PTHLH, TNS4, PRKAB2, VSTM2L, SAMD8, GLULP5, FHIP2A, EDEM1, CD86, SEC24A, ZXDA, ABI1, ASB7, IFNGR1, RFX7, CAMSAP2, CD109, RNF39, SLC7A2, ABHD13, TRIM32, OFD1P10Y, PPP1R14C,
CD55, KRT17, GNA15, IPMK, CCDC6, PURB, KHNYN, SERINC3, RP11-550F7.1, TUT7, ELF1, ADGRF4, HNRNPA1P33, ETV3, RNF6, LHFPL2, UBQLN2, PPP4R3A, ERO1A, SMIM13, RP11-314N13.10, GCC1, PTPN12, DSG2, RTN4RL1,
LNX2, PDZD8, RBMS1P1, ZC3H12C, HMGB3P8, SERPINB8, FRMD6, HTR2C, PKP2, GPR87, ITGB4, GPR153, SLAIN2, CAPNS2, DAPP1, TREM1, DGKZP1, ENTPD7, ELK3, MPPE1P1, REEP3, EOGT, RNF169, GJB3, TRAF3,
PTGS2, ATP2A2, KLF3, ARHGAP21, ZNF41, ZNF800, SOWAHC, SLC38A1, RPS6KA3, RP11-493L12.6, LATS1, IVL, ZNF317, MFAP3, TAB2, KLF7, FERMT1, TNKS2, SLK, TLL1, RNF111, RP2, LAMB3, PORCN, PIGCP1,
SLC26A2, C1orf74, FOXO3, SLC2A1, KRT6A, NFYA, PTGFRN, PIK3R1, LRRC8C, ZNF614, TLR2, PCDHGB2, VPS4B, PIGA, FBXO28, KCTD9, ITCH, NFIL3, TRAF6, PPP1R15B, ATP2B4, IRF6, TNFRSF10B, SH3GLB1, CSGALNACT2,
SLC6A14, BAIAP2L1, NCOA3, GTF3C4, ROS1, AP4E1, IKZF5, INHBA, BRAP, GJB6, KLHL11, NDE1, AC008522.1, AFF4, PNLIPRP3, TAS2R38, LHX5, SOCS6, CLMB, TES, ANXA8, MZT1P2, TOR1B, RGMB, GJB2,
HK2, HSPA8P4, YES1, NANOGP7, ZBTB6, PDCD4, KCTD20, NIPAL4, RAB22A, GSK3B, KRTAP13-2, SLC71A1, DUSP16, YIPF5, ZBTB39, ACKR3, CDH3, RLF, KPNA4, JMY, ATMIN, SOCS4, PLEK2, OPN3, NCKAP1,
SLC2A3P1, RAB8B, COL4A5, USP38, OXSR1, ITGA6, CTD-2207O23.3, S100A11, CLCA2, KRT17P6, KDM7A, AGO2, CCNT1, PDPN, SCYL2, ADIPOR1, ARL8B, RP11-438J1.1, LMTK2, DIP2B, PLAGL2, CCSER2, SPTY2D1, SDCBP2, GM2A,
C1orf21, LUZP1, SP1, TBK1, EGFR, RNF139, ELL2, SEMA3C, SSH1, PTPRH, IL33, LIG4, KCMF1, CTB-88F18.2, KLHL28, GPAM, HMGB1P23, CDK17, ZNF217, MYO5A, HEPHL1, S100A10, ZBTB14, NR1D2, SESN1,
SERTAD2, CILK1, ANXA8L1, PI4K2A, RP11-382F24.1, SMAD5, RP13-228J13.6, TNFAIP3, ZNF304, NSG1, CCDC68, MYO1B, CARD6, CH17-140K24.5, WDR44, NCK1, SNAI2, RAB38, DHX32, IL1A, SHC1, NR3C1, RP11-49C9.2, HNRNPA1P34, WIZP1,
S100A2, RBAK, FZD6, STK38L, PPP2R2A, ZSWIM6, ZNF468, HIVEP1, AGFG1, RP11-300D11.3, VANGL1, PAX9, SAMTOR, SEC24B, AC004159.1, NWD2, TNFAIP6, RP11-293B20.2, RAB27B, KRT76, PRDM1, TENT5A, NIPA1, RNF145, RPL3P8

Transcription factor: ZXDB (zinc finger X-linked duplicated B)
